Drugs and their targets in the Therapeutic Target Database (DSigDB)
Organism: Homo sapiens
Each line gives the genes, then the name.

inhibitor of CACNA1B -> CHEMBL312381
multitarget of CACNA1B; drug s of CACNA1B; blocker of CACNA1B -> Ralfinamide
inhibitor of CACNA1B -> Salazinic acid
inhibitor of CACNA1B -> CHEMBL334438
drug s of CACNA1B; blocker of CACNA1B -> Prialt
multitarget of CACNA1B; drug s of CACNA1B; blocker of CACNA1B -> cilnidipine
inhibitor of CACNA1B -> CHEMBL135329
inhibitor of CACNA1B -> hesperidin
activator of CACNA1C; drug s of CACNA1C -> Ibutilide
inhibitor of CACNA1C -> R 56865
drug s of ADRB1; inhibitor of CACNA1C -> Ajmalicine
inhibitor of CACNA1D -> Cns 1145
inhibitor of CACNA1D, ADORA3, CACNA1C -> Dexniguldipine
inhibitor of CACNA1D, CACNA1C -> Cgs-27830
inhibitor of CACNA1D, CACNA1C -> mebudipine
inhibitor of CACNA1D, CACNA1C -> Manidipine dihydrochloride
inhibitor of CACNA1D, CACNA1C -> nilvadipine
inhibitor of CACNA1G, CACNA1I -> CHEMBL214498
antagonist of DRD4; drug s of DRD4; blocker of CACNA1G, CACNA1I -> Ngd 94-1
inhibitor of CACNA1G, CACNA1I -> KKHT-11018
inhibitor of CACNA1G, CACNA1I -> CHEMBL384090
inhibitor of CACNA1G, CACNA1I -> KKHT-10613
inhibitor of CACNA1G, CACNA1I -> CHEMBL460646
inhibitor of CACNA1G, CACNA1I -> KKHT-20918
inhibitor of CACNA1G, CACNA1I -> KKHT-10608
inhibitor of CACNA1G, CACNA1I -> CHEMBL480968
drug s of CACNA1G, CACNA1I; blocker of CACNA1G, CACNA1I -> Mibefradil
drug s of CACNA1G, CACNA1I; blocker of CACNA1G, CACNA1I -> ethosuximide
inhibitor of CACNA1G, CACNA1I -> KKHT-20718
modulator of CACNA1G, CACNA1I; drug s of CACNA1G, CACNA1I -> Pregabalin
inhibitor of CACNA1G, CACNA1I -> KKHT-10609
drug s of CACNA1G, CACNA1I; blocker of CACNA1G, CACNA1I -> METHSUXIMIDE
blocker of CACNA1G, CACNA1I -> NICKEL CHLORIDE
inhibitor of CACNA1G, CACNA1I -> CHEMBL217660
drug s of CACNA1G, CACNA1I; blocker of CACNA1G, CACNA1I -> VERAPAMIL
inhibitor of CACNA1G, CACNA1I -> CHEMBL459245
modulator of CACNA1G, CACNA1I; drug s of CACNA1G, CACNA1I -> 3-(3,5-ditert-butyl-4-hydroxyphenyl)sulfanyl-N-methyl-N-(2-pyridin-2-ylethyl)propanamide
modulator of CACNA1G, CACNA1I; drug s of CACNA1G, CACNA1I -> Gabapentin enacarbil
drug s of CACNA1G, CACNA1I; blocker of CACNA1G, CACNA1I -> trimethadione
inhibitor of CACNA1G, CACNA1I -> KKHT-20818
